# magnesium ion transmembrane transporter activity

Organism: Candidozyma auris
Source: Gene Ontology annotations
Aspect: molecular function
Evidence codes: IEA electronic annotation

Enables the transfer of magnesium (Mg) ions from one side of a membrane to the other.

Genes annotated directly: enables, IEA (4):
B9J08_001162, B9J08_005395, B9J08_002950, CJI97_005478

Identifier: GO:0015095
Parent terms: is a metal ion transmembrane transporter activity
